phosphatidylserine flippase activity (GO:0140346)
Mus musculus, miEAA, GO Annotations indirect mature

microRNAs (16):
- mmu-miR-19b-3p
- mmu-miR-297b-3p
- mmu-miR-323-3p
- mmu-miR-345-3p
- mmu-miR-411-5p
- mmu-miR-425-5p
- mmu-miR-466a-3p
- mmu-miR-466d-3p
- mmu-miR-466e-3p
- mmu-miR-466n-3p
- mmu-miR-467g
- mmu-miR-669f-3p
- mmu-miR-669m-3p
- mmu-miR-758-3p
- mmu-miR-7b-5p
- mmu-miR-9-5p
